# mature CD8 T cell, blood pelvis

Organism: Homo sapiens
Source: Human Reference Atlas ASCT+B tables
Organ: blood pelvis

Gene markers (8):
GZMH IL32 DUSP2 GZMK CCL5 KLRG1 CD8A TRGC2

Protein markers (8):
CCR7+/-, CD27+/-, CD3+, CD38+, CD4-, CD45RA+/-, CD62L+/-, CD8+

Located in: Blood
